# C1QC

Organism: Homo sapiens
Source: miEAA, NPInter mature

microRNAs (14):
hsa-miR-541-3p, hsa-miR-1260b, hsa-miR-198, hsa-miR-1260a, hsa-miR-569, hsa-miR-186-3p, hsa-miR-873-5p, hsa-miR-323b-3p, hsa-miR-1256, hsa-miR-629-3p, hsa-miR-29a-3p, hsa-miR-4286, hsa-miR-624-3p, hsa-miR-433-3p
